# ZNF704 (zinc finger protein 704)

Organism: Homo sapiens
Source: ChEA3 tissue library, skin
Content: genes co-expressed with the factor in samples of this tissue

Co-expressed genes (299):
BCL2, PCDH7, ARHGAP42, PTPRJ, ST3GAL6, EDNRB, ANK2, GPM6B, DMXL1, BCHE, ZBTB10, ZNF106, STK32A, AHCYL2, LYST, IGSF11, RRAGD, SGK3, CHL1, MYO5A, GAS7, MITF, DISC1, MXI1, CDH19,
MFAP3L, AKAP19, LRRK2, KAT2B, ZC3H12C, DCT, CCDC50, ROPN1B, GPNMB, STX7, MTURN, CLASP2, HMCN1, ITGA9, ATP8A1, HPGD, MCOLN3, ABCA5, SPARCL1, ANKS1A, ALX1, RALGAPA1, SLC24A5, LHFPL3, PTAR1,
RXRG, RP11-145O15.2, HSPA12A, MEF2C, ABCA10, FMN1, ADGRB3, PAG1, PRKD3, ASAH1, DMD, CRTAC1, UBL3, ARHGAP5, PDLIM1P4, SGCD, GPR37, SESN3, SLITRK2, TRIM9, CNTN1, LGI4, ABCA8, IL16, TRPM1,
FGD4, KIF13B, NRG3, SPRED1, CREBL2, RPL31, PLP1, LONP2, FARP2, HPS5, ST3GAL5, GPD1L, IRF4, AQP1, ETV5, ZNF24, LSAMP, RP11-386B1.1, CFH, CBX3P7, PAX3, DCLK1, PLXNC1, MEGF9, GAB1,
FBXO7, SORBS1, MLANA, NLGN1, TRIM2, CPQ, MAP3K1, MBNL3, BLTP1, F5, ZBTB37, HERC1, SPAG9, RAPGEF4, CMTM5, CCSER1, ATRNL1, GNB4, DEPTOR, CASD1, SLC2A13, KCTD10P1, TYR, SORT1, KLHL24,
KIDINS220, NIN, CADPS2, SPTBN1, QPCT, RP11-203P23.2, RP11-367O10.1, RP11-795J1.2, AHR, DSTYK, EPS15, ERBB3, WDFY1, SP3, SETDB2, FGFBP2, LPAR6, RP11-361A21.3, ATP7A, BRAF, CTD-2146O16.1, CD200R1, SEMA3D, PHLPP1, HIPK3,
H2AC20, INPP4B, RNF144A, PNRC1, OSBPL9, COL24A1, GAPDHS, KCNT2, CSGALNACT1, NR3C2, MPPED2, HNMT, GALNTL6, NFATC2, SELENOP, VPS13C, MTUS1, ARHGEF12, IGSF3, PGAP1, KANSL1L, ABCA6, NRCAM, UBR3, RASSF3,
BTG1, MBP, GNG2, ZEB2, DIP2B, ALDH7A1P2, ZNF460, APPL1, LIMD1, CELF2, TDRD3, SOS2, RELL1, COL11A2, SLC6A15, DENND4C, KCNA2, ANKRD50, FRG2HP, TFAMP2, BACE2, ACCSL, BP-21264C1.1, PFKFB2, RPL39P29,
RPSAP50, PTPRM, ATP6V1B2, BRWD1, RPS8, NSG1, SNRK, LONRF1, ACP5, MAP3K2, AC069063.1, LNPEP, FAM149A, ATG2B, C1orf21, AKT3, AC022819.1, MREG, FCER1A, ESYT2, CYP39A1, ZKSCAN1, MYO9A, PRKG2, MON2,
CTB-78O21.1, KCNJ13, ITPR2, ARFGEF2, MTR, AHNAK, AP1S2, MGAT4A, PMP2, LIPT1P1, S100B, KDM3A, ZC3H6, CHRM1, RAPGEF5, DYRK1A, FLG2, GJB1, HHATL, MYEF2, FBXL3, PLEKHA5, PKHD1, PYURF, SNRPGP4,
H2AC6, PROS1, ENDOD1, RBL2, PDE3B, RP11-10A7.1, METTL9, RPS6, SLCO1C1, CPVL, GLRX5, SLC16A10, ADAM23, MAP2, GLCE, FGL2, OSBPL8, IVNS1ABP, ARRB1, BCAN, SYNE2, INTS6L, MCC, CRYM, P2RX7,
CTSO, ST8SIA6, MEGF10, WDFY3, DNAJC13, RP11-712L6.8, SLC23A2, ANKRD36, HFM1, NKAIN3, TDRD7, STAT5A, CRYBG3, RPL30, TRAPPC8, FRMD4B, KIT, NRSN1, AC104058.1, EPC2, CRISPLD1, LDLRAD4, AC004022.8, FOXN2
